Organism: Homo sapiens
Source: MSigDB 2026.2.Hs, Human Phenotype Ontology

Members (11):
SLC25A11 CCND1 PHOX2B SDHD SDHC LMO1 LIN28B ALK MYCN VHL HACE1

Set: HP_ABNORMAL_CIRCULATING_CATECHOLAMINE_CONCENTRATION
Abnormal circulating catecholamine concentration. An abnormal catecholamine concentration in the blood. [https://orcid.org/0000-0002-0736-9199]
Exact source: HP:0012099
